Streptomyces rishiriensis: curated Gene Ontology annotations
Source: UniProt-GOA
Evidence codes: IDA direct assay

methyltransferase activity (molecular function, GO:0008168)
- couO (C-methyltransferase CouO): enables, IDA PMID:16274243

antibiotic biosynthetic process (biological process, GO:0017000)
- couO: involved in, IDA PMID:16274243

methylation (biological process, GO:0032259)
- couO: involved in, IDA PMID:16274243
